ClinVar 2025
Organism: Homo sapiens
Source: Enrichr
Each entry lists genes associated with a disease.

NEUROBLASTOMA: FANCA, KIF1B, SDHC, ALK, PHOX2B
NEUROFIBROMATOSIS: EVI2A, WDR26, SPRED1, HECW2, NF2, NDUFA1, NF1, SPG11
NEUTROPENIA: CLPB, PIKFYVE, SEC61A1, GFI1, SRP54, TCIRG1, VPS13B, ELANE
NIEMANN-PICK DISEASE: ACYP1, NPC2, SMPD1, APBB1, NPC1
NON-OBSTRUCTIVE AZOOSPERMIA: NR5A1, MCM9, MSH4, SYCE1L, TRIM71, TEX15, ZSWIM7, FOXP3
NON-SMALL CELL LUNG CARCINOMA: NRAS, MAP2K1, PIK3CA, HRAS, BRAF, EGFR
OOCYTE MATURATION DEFECT: TUBB8, PANX1, TRIP13, ZP3, PATL2
OROFACIAL CLEFT: BMP4, DLX4, FZR1, PPP1R13L, SUMO1, IRF6, MSX1, TP63
OROMANDIBULAR-LIMB HYPOGENESIS SPECTRUM: PLXND1, BCDIN3D, AMH, KDM6B, SIM1
OSTEOPETROSIS: CLCN7, CA2, OSTM1, NDUFS8, TNFRSF11A, TCIRG1, SLC4A2, PLEKHM1
OVARIAN CARCINOMA: RAD51D, ARTN, MSH6, ATM, BRCA1, PALB2, MUTYH
OVARIAN DYSGENESIS: PSMC3IP, NUP107, SOHLH1, FSHR, MRPS22, ZSWIM7, ESR2, BMP15
PALMOPLANTAR KERATODERMA: KRT1, WNT10A, AAGAB, KRT16, KRT9, KRT6C, SERPINB7
PANCREATIC CANCER: PALLD, DCTN5, BRCA1, BRCA2, PALB2
PARKINSONIAN DISORDER: LRRK2, CHMP2B, PLXNA1, GBA1, PLA2G6, MRE11, TGM6
PERIVENTRICULAR NODULAR HETEROTOPIA: ARF1, ERMARD, MAP1B, FLNA, NEDD4L, BRCA1
PERMANENT NEONATAL DIABETES MELLITUS: MAP4K2, INS-IGF2, KCNJ11, ABCC8, INS, PTF1A
PERRAULT SYNDROME: LARS2, CLPP, PRORP, HSD17B4, TWNK, ERAL1, DTD1
PHEOCHROMOCYTOMA/PARAGANGLIOMA SYNDROME: MPZ, SDHAF2, DLST, SDHD, SDHB, SDHC, SDHA
PITUITARY ADENOMA: CDH23, GNAS, GPR101, VSIR, MEN1
PITUITARY HORMONE DEFICIENCY: PROP1, POU1F1, LHX4, PAH, CHMP2B, HESX1, OTX2
POLYCYSTIC LIVER DISEASE: PKD1, PRKCSH, ALG8, LCA5, LRP5, SEC63
POLYNEUROPATHY: REEP1, MED25, GBE1, SPG7, GDAP1, TGM6
POROKERATOSIS: MVK, MMAB, PMVK, MVD, SLC17A9
PRIMARY MICROCEPHALY: CPAP, KNL1, CDK5RAP2, CEP152, MCPH1
PROGRESSIVE CONE DYSTROPHY: GUCY2D, ABCA4, CACNA2D4, PRPH2, PDE6B, USH2A
PROGRESSIVE FAMILIAL INTRAHEPATIC CHOLESTASIS: ABCB4, GLB1, ABCB11, ATP8B1, NR1H4
PROLONGED QT INTERVAL: CSRP3, KCNE3, MYBPC3, KCNQ1, MYH7, KCNH2
PROTEASOME-ASSOCIATED AUTOINFLAMMATORY SYNDROME: PSMB8, POMP, PSMB4, PSMG2, PSMB9, PSMB10
PROTEINURIA: CUBN, INF2, CLCN5, COL4A3, NPHS2, CLCNKB, TBX18
PROXIMAL MUSCLE WEAKNESS: SPTLC1, RYR1, DNAJB6, TAMM41, DYSF, SGCA
PSORIASIS: IL23R, TRAF3IP2, AP1S3, CARD14, LPIN2
PULMONARY ARTERIAL HYPERTENSION ASSOCIATED: BMPR2, CAV1, ENG, BMPR1A, SMAD9, TBX4
PULMONARY FIBROSIS: SFTPC, MUC5B, TERT, PARN, SFTPA1, RTEL1
PULMONARY FIBROSIS AND/OR BONE MARROW FAILURE: ZCCHC8, POLR1A, TERT, PARN, RTEL1
PYRUVATE DEHYDROGENASE COMPLEX DEFICIENCY: LDHD, PDHA1, PDHX, PDHB, LAMB1
RENAL DYSPLASIA AND RETINAL APLASIA: IQCB1, CEP164, WDR19, NPHP3, NPHP4, TTC21B, CEP290
RENAL HYPODYSPLASIA/APLASIA: RET, FGF20, GREB1L, ITGA8, UPK3A
RETINAL DEGENERATION: C1QTNF5, NRL, TULP1, USH2A, RPE65
RETINITIS PIGMENTOSA-DEAFNESS SYNDROME: CRB1, WHRN, CDH23, CLRN1, MYO7A, SFTPA2, USH1G, USH2A
